Organism: Bos taurus
Source: Gene Ontology annotations
Aspect: biological process
Evidence codes: IDA direct assay; ISS sequence or structural similarity

Genes annotated directly (2):
- PDXP (pyridoxal phosphatase): involved in, IDA PMID:15580268
- PPP3CA (protein phosphatase 3 catalytic subunit alpha): involved in, IDA PMID:16411749; IDA PMID:1715244; ISS

Genes annotated directly: involved in, ISS (8):
DUSP29, MTM1, PPM1A, PPM1B, PPP1CA, PPP1CB, PPP1CC, PPP2CA

Further genes annotated to more specific terms (2):
- DUSP18 (dual specificity phosphatase 18)
- PTPRF (protein tyrosine phosphatase receptor type F)

GO term: protein dephosphorylation
The process of removing one or more phosphoric residues from a protein.
Identifier: GO:0006470
Synonyms: protein amino acid dephosphorylation
Parent terms: is a dephosphorylation; is a protein modification process
Child terms with annotated genes: peptidyl-tyrosine dephosphorylation (2); peptidyl-threonine dephosphorylation (1)
